Relations of Homo sapiens C10orf90 in curated interaction databases, through Pathway Commons

C10orf90 interacts with ESR2 (BioGRID) [PMID 33037185]; GPR150 (BioGRID) [PMID 33961781]; GSK3B (IntAct/BioGRID) [PMID 30824926]; MTNR1A (IntAct/BioGRID) [PMID 26514267]; PDLIM7 (BioGRID) [PMID 33961781]; TP53 (BioGRID) [PMID 24240685, 26223354]; UBC (BioGRID) [PMID 16196087].